Organism: Mus musculus
Source: miEAA, GO Annotations indirect mature

microRNAs (11):
- mmu-miR-132-3p
- mmu-miR-136-5p
- mmu-miR-149-5p
- mmu-miR-181a-5p
- mmu-miR-22-3p
- mmu-miR-223-3p
- mmu-miR-30e-5p
- mmu-miR-324-3p
- mmu-miR-362-5p
- mmu-miR-669f-3p
- mmu-miR-7b-5p

microRNA set: trans-synaptic signaling by BDNF (GO:0099191)
